Organism: Sus scrofa
Source: Gene Ontology annotations
Aspect: biological process
Evidence codes: IEA electronic annotation

Genes annotated directly (1):
- CYP2D6 (cytochrome P450 family 2 subfamily D member 6): involved in, IEA

GO term: isoquinoline alkaloid metabolic process
The chemical reactions and pathways involving isoquinoline alkaloids, alkaloid compounds that contain bicyclic N-containing aromatic rings and are derived from a 3,4-dihydroxytyramine (dopamine) precursor that undergoes a Schiff base addition with aldehydes of different origin.
Identifier: GO:0033076
Synonyms: isoquinoline alkaloid metabolism
Parent terms: is a alkaloid metabolic process
